Organism: Homo sapiens
Source: GeneSigDB
Tissue: Lung
Study organism: Human
Platform: Custom Oligo Array
Source paper: PMID 11678601, Table61

Genes (17):
- CDC25B (cell division cycle 25B)
- CDK17 (cyclin dependent kinase 17)
- CDK5R2 (cyclin dependent kinase 5 regulatory subunit 2)
- CDKN2D (cyclin dependent kinase inhibitor 2D)
- CSNK2A1 (casein kinase 2 alpha 1)
- DDR1 (discoidin domain receptor tyrosine kinase 1)
- KDM5A (lysine demethylase 5A)
- KRT6C (keratin 6C)
- MCM7 (minichromosome maintenance complex component 7)
- NCAN (neurocan)
- PRDX1 (peroxiredoxin 1)
- PTMS (parathymosin)
- PWP1 (PWP1 homolog, endonuclein)
- SERPINF1 (serpin family F member 1)
- STX3 (syntaxin 3)
- TRIP10 (thyroid hormone receptor interactor 10)
- UBE2V1 (ubiquitin conjugating enzyme E2 V1)

Signature: Lung_Ye01_17genes
Table 6. Cell growth and cell cycle genes
